Organism: Caenorhabditis elegans
Source: Gene Ontology annotations
Aspect: molecular function
Evidence codes: IBA biological aspect of ancestor; ISS sequence or structural similarity

Genes annotated directly (1):
- rpt-1 (26S proteasome regulatory subunit 7): enables, ISS; IBA

Genes annotated directly: enables, IBA (7):
C10G11.8, F56F11.4, rpt-2, rpt-3, rpt-4, rpt-5, rpt-6

GO term: proteasome-activating activity
Catalysis of the reaction: ATP + H2O = ADP + phosphate, which promotes unfolding of protein substrates, and channel opening of the core proteasome.
Identifier: GO:0036402
Synonyms: ATPase involved in positive regulation of proteasomal protein catabolic process; proteasomal ATPase activity; proteasome-activating ATPase activity
Parent terms: is a polypeptide conformation or assembly isomerase activity; is a ATP-dependent activity
